Organism: Homo sapiens
Source: DIANA-TarBase v9

Targets supported by CLASH (1):
SLC35B1

Targets supported by HITS-CLIP (1):
- FSD1 (fibronectin type III and SPRY domain containing 1)

Targets supported by PAR-CLIP (63):
AASDHPPT, ACTG1, ACTN4, AHNAK, AMOTL1, APH1A, ATP1B1, ATP5F1B, B4GALT5, BOD1L1, CBR1, CD9, CHERP, CNIH4, DAXX, DNASE2, DNPEP, DYNC1H1, EGFR, FLNA, FN1, FSCN1, FYTTD1, GRK2, H2BC6,
HNRNPA1L3, HUWE1, KPNB1, KRT19, KRT8, MAP7D1, MEA1, MID1, MYH9, NAA60, NES, NMT1, PMEPA1, PPP6R1, PRPF8, PRSS21, RPL35, RPN2, RPS6KA5, SIN3B, SLC25A3, SMG1, SRI, SUPT6H, TJP1,
TMA16, TMEM259, TMEM62, TOR4A, TRAFD1, TRRAP, UBAP2L, UBE2A, UFC1, USP19, UTP18, WDR45B, ZKSCAN1

Targets supported by qCLASH (1):
LRRK1

microRNA: hsa-miR-4787-3p
